Gene set: HP_HYPOKALEMIA
Species: Homo sapiens
Database: MSigDB 2026.2.Hs, Human Phenotype Ontology
Description: Hypokalemia. The concentration of potassium(1+) in the blood circulation is below the lower limit of normal. []
Exact source: HP:0002900

Members (64):
- NUP214 (nucleoporin 214)
- CLCNKA (chloride voltage-gated channel Ka)
- BSND (barttin CLCNK type accessory subunit beta)
- GABRA3 (gamma-aminobutyric acid type A receptor subunit alpha3)
- SMAD4 (SMAD family member 4)
- RRAGD (Ras related GTP binding D)
- SCNN1B (sodium channel epithelial 1 subunit beta)
- SLC26A3 (solute carrier family 26 member 3)
- KCNJ18 (potassium inwardly rectifying channel subfamily J member 18)
- SLC34A1 (solute carrier family 34 member 1)
- SCNN1G (sodium channel epithelial 1 subunit gamma)
- INSR (insulin receptor)
- ASL (argininosuccinate lyase)
- HSD11B2 (hydroxysteroid 11-beta dehydrogenase 2)
- FXYD2 (FXYD domain containing ion transport regulator 2)
- KCNJ5 (potassium inwardly rectifying channel subfamily J member 5)
- UNC45A (unc-45 myosin chaperone A)
- DEF6 (DEF6 guanine nucleotide exchange factor)
- EHHADH (enoyl-CoA hydratase and 3-hydroxyacyl CoA dehydrogenase)
- SLC12A1 (solute carrier family 12 member 1)
- ATP1A1 (ATPase Na+/K+ transporting subunit alpha 1)
- ZNRF3 (zinc and ring finger 3)
- CDKN2A (cyclin dependent kinase inhibitor 2A)
- HSD11B1 (hydroxysteroid 11-beta dehydrogenase 1)
- CTNNB1 (catenin beta 1)
- TP53 (tumor protein p53)
- CACNA1D (calcium voltage-gated channel subunit alpha1 D)
- CLCN2 (chloride voltage-gated channel 2)
- ATP6V1B1 (ATPase H+ transporting V1 subunit B1)
- KCNE3 (potassium voltage-gated channel subfamily E regulatory subunit 3)
- OCRL (OCRL inositol polyphosphate-5-phosphatase)
- CYP11B1 (cytochrome P450 family 11 subfamily B member 1)
- KCNJ2 (potassium inwardly rectifying channel subfamily J member 2)
- CYP17A1 (cytochrome P450 family 17 subfamily A member 1)
- ATP6V0A4 (ATPase H+ transporting V0 subunit a4)
- H6PD (hexose-6-phosphate dehydrogenase/glucose 1-dehydrogenase)
- KCNJ1 (potassium inwardly rectifying channel subfamily J member 1)
- CACNA1S (calcium voltage-gated channel subunit alpha1 S)
- SLC4A1 (solute carrier family 4 member 1 (Diego blood group))
- TERT (telomerase reverse transcriptase)
- SERPINA6 (serpin family A member 6)
- PRKAR1A (protein kinase cAMP-dependent type I regulatory subunit alpha)
- CLCNKB (chloride voltage-gated channel Kb)
- SLC2A2 (solute carrier family 2 member 2)
- GEMIN4 (gem nuclear organelle associated protein 4)
- NHEJ1 (non-homologous end joining factor 1)
- USP8 (ubiquitin specific peptidase 8)
- KCNJ10 (potassium inwardly rectifying channel subfamily J member 10)
- CASR (calcium sensing receptor)
- PKD2 (polycystin 2, transient receptor potential cation channel)
- MAGED2 (MAGE family member D2)
- NDUFAF6 (NADH:ubiquinone oxidoreductase complex assembly factor 6)
- CYP11B2 (cytochrome P450 family 11 subfamily B member 2)
- BMPR1A (bone morphogenetic protein receptor type 1A)
- CLDN10 (claudin 10)
- SCN4A (sodium voltage-gated channel alpha subunit 4)
- SLC4A4 (solute carrier family 4 member 4)
- AIP (AHR interacting HSP90 co-chaperone)
- NR3C1 (nuclear receptor subfamily 3 group C member 1)
- SCNN1A (sodium channel epithelial 1 subunit alpha)
- GATM (glycine amidinotransferase)
- SLC12A3 (solute carrier family 12 member 3)
- CTNS (cystinosin, lysosomal cystine transporter)
- CDH23 (cadherin related 23)
